# syndromic microphthalmia 1

Organism: Xenopus tropicalis
Source: Alliance of Genome Resources disease annotations
Evidence codes: IEA electronic annotation

A syndromic microphthalmia characterized by unilateral or bilateral microphthalmia or anophthalmia and defects in the skeletal and genitourinary system that has material basis in mutation in the NAA10 gene on chromosome Xq28.

Associated genes (2):
- bcor (BCL6 corepressor): implicated via orthology, IEA based on BCOR (Hsa)
- naa10 (N(alpha)-acetyltransferase 10, NatA catalytic subunit): implicated via orthology, IEA based on NAA10 (Hsa)

Identifier: DOID:0111799
Synonyms: ANOP1; anophthalmia - microphthalmia; Lenz dysmorphogenic syndrome; Lenz dysplasia; Lenz microphthalmia; Lenz microphthalmia syndrome
Parent terms: is a syndromic microphthalmia; is a Anophthalmia; is a X-Linked Intellectual Developmental Disorders
